PMC4954754-elife-15550-fig3-data1.xlsx-Geneset mRNA ATF6-Gene ATF6
Homo sapiens, Enrichr library Rummagene transcription factors

Study: PMC4954754
Set type: gene sets mined from supplementary tables of open-access papers
Resource: https://rummagene.com/

Genes (32):
C8orf44-SGK3, CALR, CRELD1, CRELD2, DDIT3, DNAJB11, ERP44, GRM8, HERPUD1, HSD17B7, HSPA5, HYOU1, MANF, MICAL2, MIS12, P4HB, PDIA4, PDIA6, PJA2, PLEKHA6, SEL1L, SELENOK, SETX, SGK3, SLC39A14,
SLFN11, SLFN13, STARD4, STC2, TMEM41B, TMEM50B, UGDH
